Chronic multifocal osteomyelitis
Homo sapiens, DisGeNET, all sources

UMLS: C0410422
Class: Disease or Syndrome

Score below 0.1, mostly text-mined (34):
- PSTPIP2 (proline-serine-threonine phosphatase interacting protein 2)
- FBLIM1 (filamin binding LIM protein 1)
- IL1A (interleukin 1 alpha)
- IL1B (interleukin 1 beta)
- IL6 (interleukin 6)
- IL10 (interleukin 10)
- CASP1 (caspase 1)
- CASP8 (caspase 8)
- MAPK3 (mitogen-activated protein kinase 3)
- LPIN2 (lipin 2)
- CORD1 (cone rod dystrophy 1 (autosomal dominant))
- CPT1B (carnitine palmitoyltransferase 1B)
- GLI3 (GLI family zinc finger 3)
- PAPPA (pappalysin 1)
- PTPN11 (protein tyrosine phosphatase non-receptor type 11)
- RAG1 (recombination activating 1)
- RPE (ribulose-5-phosphate-3-epimerase)
- CCL5 (C-C motif chemokine ligand 5)
- SH3BP2 (SH3 domain binding protein 2)
- SYK (spleen associated tyrosine kinase)
- TLR4 (toll like receptor 4)
- WRN (WRN RecQ like helicase)
- TNFRSF11A (TNF receptor superfamily member 11a)
- RIMS1 (regulating synaptic membrane exocytosis 1)
- PIGN (phosphatidylinositol glycan anchor biosynthesis class N)
- IL17B (interleukin 17B)
- IL20 (interleukin 20)
- BLOC1S4 (biogenesis of lysosomal organelles complex 1 subunit 4)
- FAM20C (FAM20C golgi associated secretory pathway kinase)
- RELCH (RAB11 binding and LisH domain, coiled-coil and HEAT repeat containing)
- NOD2 (nucleotide binding oligomerization domain containing 2)
- IL33 (interleukin 33)
- SCARF2 (scavenger receptor class F member 2)
- SLC37A2 (solute carrier family 37 member 2)
